# chemical compound accumulation: decreased (molybdenum cation)

Organism: Saccharomyces cerevisiae S288C
Source: Saccharomyces Genome Database phenotype annotations

Genes whose perturbation gives this phenotype (6):
- AGP2 (Agp2p): null, systematic mutation set PMID:23151179
- VPS34 (phosphatidylinositol 3-kinase VPS34): null, systematic mutation set PMID:23151179
- TPD3 (protein phosphatase 2A structural subunit TPD3): null, systematic mutation set PMID:23151179
- GRX5 (monothiol glutaredoxin GRX5): null, systematic mutation set PMID:23151179
- VPS16 (tethering complex subunit VPS16): null, systematic mutation set PMID:23151179
- MGM101 (Mgm101p): null, systematic mutation set PMID:23151179

Parent terms: is a chemical compound accumulation: decreased
